# specification of floral organ identity

Organism: Arabidopsis thaliana
Source: Gene Ontology annotations
Aspect: biological process
Evidence codes: IBA biological aspect of ancestor; IEA electronic annotation; IMP mutant phenotype

The process in which the identity of a floral organ primordium is specified. Identity is considered to be the aggregate of characteristics by which a structure is recognized.

Genes annotated directly (13):
- AFO (Plant-specific transcription factor YABBY family protein): acts upstream of or within, IMP PMID:20584289
- AP2 (Integrase-type DNA-binding superfamily protein): acts upstream of or within, IMP PMID:12359889 | involved in, IMP PMID:2535466
- AP3 (K-box region and MADS-box transcription factor family protein): involved in, IMP PMID:2535466
- ATX1: acts upstream of or within, IMP PMID:12699618
- CSN5A (COP9 signalosome 5A): acts upstream of or within, IMP PMID:12724534
- HEN1 (double-stranded RNA binding protein-related / DsRBD protein-like protein): acts upstream of or within, IMP PMID:11874905
- HEN2 (RNA helicase, ATP-dependent, SK12/DOB1 protein): acts upstream of or within, IMP PMID:11923195
- HEN4 (RNA-binding KH domain-containing protein): acts upstream of or within, IMP PMID:12530963
- JAG (C2H2 and C2HC zinc fingers superfamily protein): acts upstream of or within, IMP PMID:14973281 | involved in, IBA
- NUB (C2H2 and C2HC zinc fingers superfamily protein): involved in, IBA
- PI (K-box region and MADS-box transcription factor family protein): involved in, IMP PMID:2535466; IEA
- SEP3 (K-box region and MADS-box transcription factor family protein): acts upstream of or within, IMP PMID:10821278; IMP PMID:19385720
- SUP (C2H2 and C2HC zinc fingers superfamily protein): involved in, IMP PMID:1352237

Further genes annotated to more specific terms (1):
KNAT2

Identifier: GO:0010093
Parent terms: is a developmental process involved in reproduction; is a specification of plant organ identity; part of floral organ formation
Child terms with annotated genes: specification of carpel identity (1)
